Glucagon-type ligand receptors
Homo sapiens, miEAA, miRPathDB Reactome mature

microRNAs (3):
hsa-miR-6816-3p, hsa-miR-1287-5p, hsa-miR-8080
